Phenotype: Old-aged sensorineural hearing impairment
Species: Homo sapiens
Database: Human Phenotype Ontology gene annotations
Identifier: HP:0040113
Synonyms: Presbycusis
Parent terms: is a Sensorineural hearing impairment

Genes with this phenotype in their diseases (1):
- CAT (catalase): Acatalasemia (ORPHA:926, occasional)
